Organism: Bos taurus
Source: Gene Ontology annotations
Aspect: cellular component
Evidence codes: IEA electronic annotation; ISS sequence or structural similarity

Genes annotated directly (3):
- HMGA2 (high mobility group AT-hook 2): part of, ISS
- SMAD2: part of, IEA
- SMAD3: part of, IEA

Further genes annotated to more specific terms (5):
- SMAD1
- SMAD4
- SMAD7
- SMAD5
- SMAD9

GO term: SMAD protein complex
A protein complex that consists of only SMAD proteins; may be homomeric or heteromeric. Heteromeric complexes act as transcription factors while homomeric complexes exist but are transcriptionally inactive. Hetero- versus homotrimerization is largely enthalpy driven.
Identifier: GO:0071141
Synonyms: SMAD complex
Parent terms: is a protein-containing complex
Child terms with annotated genes: homomeric SMAD protein complex (3); heteromeric SMAD protein complex (7)
